# ZEB1 (zinc finger E-box binding homeobox 1)

Organism: Homo sapiens
Source: ChEA3 tissue library, colon
Content: genes co-expressed with the factor in samples of this tissue

Co-expressed genes (300):
AKT3 CACNA2D1 DIXDC1 FAT4 RAB23 PDZRN3 DDR2 KCNMA1 MICU3 PDZRN4 MSRB3 BNC2 SVIL MYLK RNF150 ANK2 STON1 ATP2B4 LRCH2 PALLD JCAD FERMT2 PRUNE2 FHL1 WWTR1
ARHGAP6 IRAG1 MYOCD TGFBR3 TNS1 SLC8A1 FILIP1 SPART PKD2 MAB21L2 CALD1 SETBP1 PEG3 SORBS1 PGM5 MEIS1 SAMD4A NIBAN1 MPDZ LMO3 KANK2 ARHGAP10 SCN7A FBXO32 ITPR1
CFL2 DMD TBC1D1 GUCY1A1 EVC2 TACC1 GUCY1B1 CLIP4 DIP2C CACNA1C PDE5A PTGER3 ZCCHC24 EPHA6 CAP2 FLNC ITGA1 AMOTL1 ASB5 COL21A1 SYNM RASSF8 HLF PARVA TMTC1
MAMDC2 RBPMS PPP1R12B AC013461.1 LAMA2 HCFC2 ANTXR2 PRKG1 TSPYL5 SMTN KLHL5 DNAAF9 SYNPO2 CDH19 CPED1 PBX3 STARD13 DZIP1 MYOM1 ZBTB47 SLIT2 QKI NCAM2 FYCO1 PTGIS
NT5DC3 SHISAL1 BOC GALNT15 HIPK3 KIAA0408 METTL24 TLN1 FBXO30 CSRP1 PRICKLE2 MXRA7 DES DPP6 PLCL1 PRDM6 CLMP NRXN3 FAM13B ACTA2 PPP1R12A PTPRM HMCN1 RSPO2 TPM1
FOXP2 JAM3 PLN CAB39L LPP LMOD1 NPTX1 CHRM2 ZNF354C CHRDL1 PLCB1 ANGPTL1 RAB9B LONRF2 HSPB8 HTRA1 CAND2 TWIST2 EPHA7 ZNF25 NEXN DPYSL3 SOBP POPDC1 PCDHGA7
MITF ITGA7 FGFR1 CCBE1 LAMC1 MTND4LP9 ATP1A2 KATNAL1 SLMAP CLIC4 BAG2 NPR1 PTCHD1 CASQ2 CDON PDE1A SORBS2 MTURN TACR2 TGFB1I1 TPM2 TRPC1 PDLIM3 FRY CPXM2
C7 ENOX1 HDAC4 ABCA1 SCMH1 ZHX3 CCDC69 MGP ACTG2 ADCYAP1R1 NECAB1 LRFN5 ARMCX1 MYH11 PLPP7 MTCL1 DYNC2H1 TAGLN JAZF1 MDFIC RNF180 SPARCL1 CACNA1H TMEM35A NBEA
MEIS2 SEMA3C SASH1 LAYN TMTC2 SVEP1 STAC AGTR1 RYR2 DCHS1 PRKD1 GPRASP1 LRIG1 PARD3B FLNA ELOBP3 AC005588.2 PCDHGB3 LIFR CNN1 CTSF DSTN CSPG4 ADCY5 SMYD1
EML1 ZFP28 VCL TRBV26OR9-2 ADGRB3 ARHGEF25 RAMP1 PDGFRA CCDC136 RNF217 PIK3R1 RERG GTF2A1L RUNX1T1 DLC1 ZBTB4 CORO1C PRELP CCDC50 AC004076.9 COPZ2 STARD9 TEAD1 ARHGEF26 TNC
FABP7P1 BTC SPEG ADARB1 PLEKHO1 ZNF532 PPP3CB RBMS1 NRP2 DRP2 MRGPRF PBX1 OLFML2A CC2D2A THBS4 FGF2 SGCB PCDH7 CRTAP DCLK2 GFRA1 ARHGEF17 PCDHGB9P DCHS2 MACF1
RUSC2 AOX1 TOR1AIP1 PREX2 AC002366.3 RIMKLB SORCS1 SGCE NACC2 CYP4A44P KLF9 RBFOX2 AHNAK2 PCDHGA9 TMOD1 PGR THBS2 CPQ CDK14 ERC1 MYL9 KLF7 DMPK AOC3 IGF1R
